GO term: mRNA (2'-O-methyladenosine-N6-)-methyltransferase activity
Species: Xenopus laevis
Database: Gene Ontology annotations
Description: Catalysis of the reaction: S-adenosyl-L-methionine + m(7)G(5')pppAm = S-adenosyl-L-homocysteine + m(7)G(5')pppm(6)Am.
Identifier: GO:0016422
Parent terms: is a mRNA methyltransferase activity
Aspect: molecular function
Evidence codes: IEA electronic annotation

Genes annotated directly (2):
- pcif1.S (phosphorylated CTD interacting factor 1 S homeolog): enables, IEA
- pcif1.L (phosphorylated CTD interacting factor 1 L homeolog): enables, IEA
